Cell type: Oocyte, Embryo
Species: Mus musculus
Database: CellMarker 2.0
Cell Ontology: CL:0000023
Papers: Genetic programs in human and mouse early embryos revealed by single-cell RNA sequencing. Nature 2013 (PMID 23892778)
Tissue: Embryo
Condition: normal

Marker genes (49):
- Vamp4 (vesicle-associated membrane protein 4): single-cell sequencing (PMID 23892778)
- Lonrf1 (LON peptidase N-terminal domain and ring finger 1): single-cell sequencing (PMID 23892778)
- Lonrf2 (LON peptidase N-terminal domain and ring finger 2): single-cell sequencing (PMID 23892778)
- Mob4 (MOB family member 4, phocein): reported as Mobkl3; single-cell sequencing (PMID 23892778)
- Lrch1 (leucine-rich repeats and calponin homology (CH) domain containing 1): single-cell sequencing (PMID 23892778)
- Rhot1 (ras homolog family member T1): single-cell sequencing (PMID 23892778)
- Tmcc1 (transmembrane and coiled coil domains 1): single-cell sequencing (PMID 23892778)
- Cnn3 (calponin 3, acidic): single-cell sequencing (PMID 23892778)
- Tapt1 (transmembrane anterior posterior transformation 1): single-cell sequencing (PMID 23892778)
- Stxbp5 (syntaxin binding protein 5 (tomosyn)): single-cell sequencing (PMID 23892778)
- Ampd3 (adenosine monophosphate deaminase 3): single-cell sequencing (PMID 23892778)
- Dnajc3 (DnaJ heat shock protein family (Hsp40) member C3): single-cell sequencing (PMID 23892778)
- Ankra2 (ankyrin repeat family A member 2): single-cell sequencing (PMID 23892778)
- Cep78 (centrosomal protein 78): single-cell sequencing (PMID 23892778)
- Tube1 (tubulin, epsilon 1): single-cell sequencing (PMID 23892778)
- Spire1 (spire type actin nucleation factor 1): single-cell sequencing (PMID 23892778)
- Lrrc49 (leucine rich repeat containing 49): single-cell sequencing (PMID 23892778)
- Mest (mesoderm specific transcript): single-cell sequencing (PMID 23892778)
- Gnpda2 (glucosamine-6-phosphate deaminase 2): single-cell sequencing (PMID 23892778)
- Irag2 (inositol 1,4,5-triphosphate receptor associated 2): reported as Lrmp; single-cell sequencing (PMID 23892778)
- Carmil1 (capping protein regulator and myosin 1 linker 1): reported as Lrrc16a; single-cell sequencing (PMID 23892778)
- Ggct (gamma-glutamyl cyclotransferase): single-cell sequencing (PMID 23892778)
- Gucy2c (guanylate cyclase 2c): single-cell sequencing (PMID 23892778)
- Hook2 (hook microtubule tethering protein 2): single-cell sequencing (PMID 23892778)
- Smc6 (structural maintenance of chromosomes 6): single-cell sequencing (PMID 23892778)
- Daw1 (dynein assembly factor with WDR repeat domains 1): reported as Wdr69; single-cell sequencing (PMID 23892778)
- Dpy30 (dpy-30, histone methyltransferase complex regulatory subunit): single-cell sequencing (PMID 23892778)
- Trak1 (trafficking protein, kinesin binding 1): single-cell sequencing (PMID 23892778)
- Fbxo43 (F-box protein 43): single-cell sequencing (PMID 23892778)
- Tmem131 (transmembrane protein 131): single-cell sequencing (PMID 23892778)
- Mitd1 (MIT, microtubule interacting and transport, domain containing 1): single-cell sequencing (PMID 23892778)
- Mctp2 (multiple C2 domains, transmembrane 2): single-cell sequencing (PMID 23892778)
- Dcun1d5 (defective in cullin neddylation 1 domain containing 5): single-cell sequencing (PMID 23892778)
- Snx25 (sorting nexin 25): single-cell sequencing (PMID 23892778)
- Eif4e3 (eukaryotic translation initiation factor 4E member 3): single-cell sequencing (PMID 23892778)
- Nckap5 (NCK-associated protein 5): single-cell sequencing (PMID 23892778)
- Tent2 (terminal nucleotidyltransferase 2): reported as Papd4; single-cell sequencing (PMID 23892778)
- Abi3bp (ABI family member 3 binding protein): single-cell sequencing (PMID 23892778)
- Papss1 (3'-phosphoadenosine 5'-phosphosulfate synthase 1): single-cell sequencing (PMID 23892778)
- Rexo2 (RNA exonuclease 2): single-cell sequencing (PMID 23892778)
- Sestd1 (SEC14 and spectrin domains 1): single-cell sequencing (PMID 23892778)
- Lmo3 (LIM domain only 3): single-cell sequencing (PMID 23892778)
- Slc2a12 (solute carrier family 2 (facilitated glucose transporter), member 12): single-cell sequencing (PMID 23892778)
- Dclre1a (DNA cross-link repair 1A): single-cell sequencing (PMID 23892778)
- Hook1 (hook microtubule tethering protein 1): single-cell sequencing (PMID 23892778)
- Rai14 (retinoic acid induced 14): single-cell sequencing (PMID 23892778)
- Nup37 (nucleoporin 37): single-cell sequencing (PMID 23892778)
- Igsf11 (immunoglobulin superfamily, member 11): single-cell sequencing (PMID 23892778)
- Depdc7 (DEP domain containing 7): single-cell sequencing (PMID 23892778)
